# autosomal dominant nonsyndromic deafness 68

Organism: Drosophila melanogaster
Source: Alliance of Genome Resources disease annotations
Evidence codes: IEA electronic annotation

An autosomal dominant nonsyndromic deafness that has material basis in mutation in the HOMER2 gene on chromosome 15q25.

Associated genes (1):
- homer (homer): implicated via orthology, IEA based on HOMER2 (Hsa)

Identifier: DOID:0110589
Synonyms: autosomal dominant deafness 68; AUTOSOMAL DOMINANT NONSYNDROMIC HEARING LOSS 68; DFNA68; HOMER2-related condition
Parent terms: is a autosomal dominant nonsyndromic deafness
